reactive oxygen species metabolic process
Saccharomyces cerevisiae S288C, Gene Ontology annotations

The chemical reactions and pathways involving a reactive oxygen species, any molecules or ions formed by the incomplete one-electron reduction of oxygen. They contribute to the microbicidal activity of phagocytes, regulation of signal transduction and gene expression, and the oxidative damage to biopolymers.

Identifier: GO:0072593
Synonyms: reactive oxygen species metabolism; ROS metabolic process
Parent terms: is a metabolic process
Child terms with annotated genes: superoxide metabolic process (11); hydrogen peroxide metabolic process (7)
Aspect: biological process
Evidence codes: IMP mutant phenotype

Genes annotated directly (4):
- FBP1 (fructose 1,6-bisphosphate 1-phosphatase): involved in, IMP PMID:16199065
- SOD2 (superoxide dismutase SOD2): involved in, IMP PMID:3520557
- TDH3 (glyceraldehyde-3-phosphate dehydrogenase (phosphorylating) TDH3): involved in, IMP PMID:17726063
- TDH2 (glyceraldehyde-3-phosphate dehydrogenase (phosphorylating) TDH2): involved in, IMP PMID:17726063

Further genes annotated to more specific terms (15):
- AHP1 (thioredoxin peroxidase AHP1)
- CCP1 (cytochrome-c peroxidase)
- CCS1 (copper chaperone CCS1)
- CTA1 (catalase A)
- CTT1 (catalase T)
- CUP1-1 (metallothionein CUP1-1)
- CUP1-2 (metallothionein CUP1-2)
- LPD1 (dihydrolipoyl dehydrogenase)
- MRP1 (mitochondrial 37S ribosomal protein mS43 MRP1)
- RSM26 (mitochondrial 37S ribosomal protein mS42 RSM26)
- SOD1 (superoxide dismutase SOD1)
- TRR1 (thioredoxin-disulfide reductase TRR1)
- TRR2 (thioredoxin-disulfide reductase TRR2)
- TSA1 (thioredoxin peroxidase TSA1)
- TSA2 (thioredoxin peroxidase TSA2)
